Organism: Homo sapiens
Source: Harmonizome dataset HumanCyc Pathways
Set type: pathway
Association: protein-pathway associations from curated pathways
Measurement: association by literature curation

Genes (7):
AFMID, HAAO, IDO1, IDO2, KMO, KYNU, TDO2

Gene list: tryptophan degradation to 2-amino-3-carboxymuconate semialdehyde
Link: http://humancyc.org/HUMAN/NEW-IMAGE?type=PATHWAY&object=PWY-5651
